# Duchenne muscular dystrophy ORPHA:98896

Organism: Homo sapiens
Source: Enrichr library Orphanet Augmented 2021
Set type: genes associated with a disease
Resource: http://www.orphadata.org/

Genes (102):
ABCA8, ADAM33, ADCY5, ANGPTL2, ANK2, APLNR, AQP1, ASAP3, ATP1A2, BGN, BOC, C1QTNF5, CACNA2D1, CCDC3, CDH11, COL14A1, COL16A1, COL1A1, COL1A2, COL21A1, COL3A1, COL4A1, COL4A2, COL5A1, COL6A1,
CRYAB, CSPG4, DAB2IP, DCN, DDR2, DENND2B, DKK3, DMD, DMPK, EDNRA, EFEMP1, EFS, FAM13C, FBLN1, FBN1, FBXL7, FIBIN, FLNC, FMOD, FNDC1, FRZB, FXYD1, HMCN2, HSPB6, HSPG2,
IGFBP5, ISLR, KDR, LAMA2, LGI4, LIFR, LMOD1, LRP4, LTBP4, MAGI1, MAP4, MCAM, MICAL3, MPDZ, MXRA5, NAV2, NFATC4, NTRK2, NYNRIN, PAMR1, PARD3B, PCDH18, PDZRN3, PHLDB1, PKD1,
PKDCC, POSTN, PRRX1, PTH1R, PTN, PTPN21, RASL12, RGS5, SEMA5A, SEMA6D, SH3PXD2A, SLIT2, SLIT3, SMOC2, SOD3, SORBS1, SORBS2, SPARCL1, SSC5D, SULF1, SVEP1, SYNPO, TMEM47, TNS2, TNXB,
TSPAN11, ZNF423
